Organism: Canis lupus familiaris
Source: Gene Ontology annotations
Aspect: molecular function
Evidence codes: IBA biological aspect of ancestor; IEA electronic annotation

Genes annotated directly (3):
- LOC102154767 (lymphocyte antigen 6G6e-like): enables, IBA; IEA
- CDK5 (cyclin dependent kinase 5): enables, IEA
- SLURP1 (secreted LY6/PLAUR domain containing 1): enables, IEA

GO term: acetylcholine receptor activator activity
Interacting (directly or indirectly) with acetylcholine receptors such that the proportion of receptors in the active form is increased.
Identifier: GO:0030549
Parent terms: is a signaling receptor activator activity; is a acetylcholine receptor regulator activity
